Organism: Homo sapiens
Source: Gene Ontology annotations
Aspect: molecular function
Evidence codes: IBA biological aspect of ancestor; IDA direct assay; IEA electronic annotation; IPI physical interaction; NAS non-traceable author statement; TAS traceable author statement

Genes annotated directly (8):
- SRP72: enables, IPI with SRP68 PMID:17254600
- DERL1 (derlin 1): enables, IDA PMID:26565908; IBA
- DERL2 (derlin 2): enables, IDA PMID:26565908; IBA
- SRP9: enables, TAS PMID:7730321
- RHBDD2 (rhomboid domain containing 2): enables, IBA
- SRP68: enables, IPI with SRP72 PMID:17254600; IEA; IBA
- SRPRA (SRP receptor subunit alpha): enables, IEA; IBA
- DERL3 (derlin 3): enables, IDA PMID:26565908; IBA

Complexes and other annotated entities (1):
- Signal recognition particle receptor complex: enables, NAS PMID:16439358

GO term: signal recognition particle binding
Binding to a signal recognition particle.
Identifier: GO:0005047
Parent terms: is a ribonucleoprotein complex binding
